GO term: aminomethyltransferase activity
Species: Candidozyma auris
Database: Gene Ontology annotations
Description: Catalysis of the reaction: N(6)-[(R)-S(8)-aminomethyldihydrolipoyl]-L-lysyl-[protein] + (6S)-5,6,7,8-tetrahydrofolate = N(6)-[(R)-dihydrolipoyl]-L-lysyl-[protein] + (6R)-5,10-methylene-5,6,7,8-tetrahydrofolate + NH4+.
Identifier: GO:0004047
Parent terms: is a hydroxymethyl-, formyl- and related transferase activity
Aspect: molecular function
Evidence codes: IEA electronic annotation

Genes annotated directly (2):
- B9J08_001073: enables, IEA
- CJI97_001533: enables, IEA
